SLC45A2 (Homo sapiens): relations recorded in curated interaction databases

SLC45A2 interacts with AMFR (IntAct/BioGRID) [PMID 28514442]; ATG9A (IntAct/BioGRID) [PMID 28514442]; ATP2B2 (IntAct/BioGRID) [PMID 28514442]; EGFR (BioGRID) [PMID 28065597]; GAPDHS (BioGRID) [PMID 26186194, 33961781]; GTF2E1 (IntAct/BioGRID) [PMID 28514442]; MID1IP1 (IntAct/BioGRID) [PMID 28514442]; MINDY1 (IntAct/BioGRID) [PMID 28514442]; PCNX3 (IntAct/BioGRID) [PMID 28514442]; SOX2 (BioGRID) [PMID 34732716]; SQOR (IntAct/BioGRID) [PMID 28514442]; TMEM276 (BioGRID) [PMID 28514442]; TMEM63A (IntAct/BioGRID) [PMID 28514442]; TPT1 (BioGRID) [PMID 28846114]; UBB (IntAct/BioGRID) [PMID 28514442]; ZFTRAF1 (IntAct/BioGRID) [PMID 28514442].